Gene list: MP_DECREASED_HEMATOPOIETIC_STEM_CELL_PROLIFERATION
Species: Mus musculus
Database: MSigDB 2026.2.Mm, Mammalian Phenotype Ontology
Description: reduction in the expansion rate of a hematopoietic stem cell population by cell division
Exact source: MP:0011903

Members (6):
- Cdk19 (cyclin dependent kinase 19)
- Dkc1 (dyskeratosis congenita 1, dyskerin)
- Mcm3 (minichromosome maintenance complex component 3)
- Per2 (period circadian clock 2)
- Tifab (TRAF-interacting protein with forkhead-associated domain, family member B)
- Trp53 (transformation related protein 53)
